# Lymphoma_OrtegaPaino08_46genes

Organism: Homo sapiens
Source: GeneSigDB
Tissue: Lymphoma
Study organism: Human
Platform: affy_HG-U95Av2
Source paper: PMID 18024791, Table21

Table 2. Overexpressed genes in MCL * Systematic Probe set name of Affimetrix-microarray U95Av2.

Genes (43):
CCL4L2, SMARCA1, OPTN, FZD2, NMT2, SPARC, AEBP1, TIAM1, CNN3, SERPINF1, ZNF3, DUSP5, CASP6, TYRO3, ZNF268, CHL1, SLC16A4, PCCA, CCL5, ACTN1, ID1, FSCN1, TPM2, HOMER3, ENPP2,
AC024270.1, CRY1, OAS1, PTP4A3, SPRY2, COQ8A, CYFIP1, CCND1, TBC1D9, FARP1, RHOC, CST3, DBN1, IGF2R, ATXN1, PHYH, PRKCB, NFE2L3
